Organism: Mus musculus
Source: miEAA, Cellular miRNAome Highly expressed mature

microRNAs (13):
mmu-miR-191-5p, mmu-miR-22-3p, mmu-miR-181a-5p, mmu-miR-10b-5p, mmu-miR-26a-5p, mmu-miR-30d-5p, mmu-miR-92a-3p, mmu-miR-182-5p, mmu-miR-21a-5p, mmu-miR-143-3p, mmu-miR-10a-5p, mmu-miR-148a-3p, mmu-miR-27a-3p

microRNA set: Highly expressed in Cardiomyocyte derived
